negative regulation of branching involved in ureteric bud morphogenesis
Bos taurus, Gene Ontology annotations

Any process that decreases the rate, frequency or extent of branching involved in ureteric bud morphogenesis, the process in which the branching structure of the ureteric bud is generated and organized. The ureteric bud is an epithelial tube that grows out from the metanephric duct. The bud elongates and branches to give rise to the ureter and kidney collecting tubules.

Identifier: GO:0090191
Parent terms: is a negative regulation of multicellular organismal process; is a regulation of branching involved in ureteric bud morphogenesis; is a negative regulation of morphogenesis of an epithelium
Regulates: negatively regulates branching involved in ureteric bud morphogenesis
Aspect: biological process
Evidence codes: IEA electronic annotation; ISS sequence or structural similarity

Genes annotated directly (1):
- BMP4 (bone morphogenetic protein 4): involved in, IEA; ISS
